Organism: Canis lupus familiaris
Source: Gene Ontology annotations
Aspect: biological process
Evidence codes: IEA electronic annotation

Genes annotated directly: involved in, IEA (4):
- CBLN1 (cerebellin 1 precursor)
- GRID2 (glutamate ionotropic receptor delta type subunit 2)
- OPHN1 (oligophrenin 1)
- PROX1 (prospero homeobox 1)

GO term: cerebellar granule cell differentiation
The process in which neuroblasts acquire specialized structural and/or functional features that characterize the mature cerebellar granule cell. Differentiation includes the processes involved in commitment of a neuroblast to a granule cell fate. A granule cell is a glutamatergic interneuron found in the cerebellar cortex.
Identifier: GO:0021707
Parent terms: is a cell differentiation in hindbrain; is a central nervous system neuron differentiation; is a glutamatergic neuron differentiation; part of cerebellar granular layer formation
